GO term: nucleoside triphosphate catabolic process
Species: Candida dubliniensis CD36
Database: Gene Ontology annotations
Description: The chemical reactions and pathways resulting in the breakdown of a nucleoside triphosphate, a compound consisting of a nucleobase linked to a deoxyribose or ribose sugar esterified with triphosphate on the sugar.
Identifier: GO:0009143
Synonyms: nucleoside triphosphate breakdown; nucleoside triphosphate catabolism; nucleoside triphosphate degradation
Parent terms: is a catabolic process; is a nucleoside triphosphate metabolic process
Aspect: biological process
Evidence codes: IEA electronic annotation

Genes annotated directly (1):
- HAM1 (nucleoside triphosphate pyrophosphohydrolase): acts upstream of or within, IEA
